tooth eruption
Rattus norvegicus, Gene Ontology annotations

The tooth development process in which the teeth enter the mouth and become visible.

Identifier: GO:0044691
Parent terms: is a animal gross anatomical part developmental process; part of odontogenesis
Aspect: biological process
Evidence codes: IEA electronic annotation; ISO sequence orthology

Genes annotated directly (1):
- Fam20a (FAM20A, golgi associated secretory pathway pseudokinase): involved in, IEA; ISO

Genes annotated directly: acts upstream of or within, ISO (4):
Tnfsf11 Snx10 Ift80 Ccdc154
